Glycine
Homo sapiens, Harmonizome dataset HMDB Metabolites of Enzymes

The simplest (and the only achiral) proteinogenic amino acid, with a hydrogen atom as its side chain. (Chemical Entities of Biological Interest Ontology, CHEBI_15428)

Link: http://www.hmdb.ca/metabolites/HMDB00123
Set type: metabolite
Association: protein-metabolite associations by manual literature curation
Measurement: association by literature curation

Genes (38):
AGXT AGXT2 ALAS1 ALAS2 AMT ANPEP BAAT DAO GARS1 GART GATM GCAT GCSH GLDC GLRA1 GLRA2 GLRA3 GLRB GLYAT GLYATL1 GLYATL2 GNMT GPR18 GRIN2A GRIN2C
GRIN3B GSS KYAT3 LAP3 PIPOX SARDH SHMT1 SHMT2 SLC16A10 SLC32A1 SLC36A1 SLC6A5 SLC6A9
